ZHX2 (zinc fingers and homeoboxes 2)
Homo sapiens, ChEA3 tissue library, brain

Content: genes co-expressed with the factor in samples of this tissue

Co-expressed genes (300):
LINC03041, MTND6P2, RP11-266L9.6, MTND6P9, OR7E156P, OR5AM1P, ZCCHC24, TTYH2, CLDND1, PMP22, MTND1P28, RP11-12L8.2, NLGN3, CRYAB, CNP, TPP1, RGCC, S100B, ITPKB, GPRC5B, PLXNB3, PLEKHB1, MLC1, AGT, FEZ1,
PADI2, PEA15, CSRP1, TSC22D4, ARHGAP1, GSN, ATP1B2, SOX8, PCDHGC3, SEMA6A, FA2H, SCD5, EFHD1, PAQR6, GPM6B, MAP4, GPR37, COL9A2, SEPTIN4, PLXNB1, PLPP3, DBNDD2, CDC42EP1, NFIX, APOD,
SIRT2, GUCA1B, SEMA3B, MYRF, MAG, HEPN1, DAAM2, CMTM5, FGF1, NDRG2, TF, HSPA2, BOK, SUN2, MTSS2, PHLDB1, ITM2C, MTND6P24, KLK6, ABCA2, S1PR5, CARNS1, UGT8, TP53INP2, SOX10,
ENPP2, TFEB, PDK4, GABRR2, RNASE1, SHISA4, APLP1, PREX1, DENND5A, TMEM235, RTKN, CTSF, ELOVL1, ARHGAP23, CDK18, HAPLN2, MAL, LPAR1, RHOB, FAM107A, CORO2B, SELENOP, LAMP2, ARAP1, OLIG1,
SCGB1A1, NACC2, HHATL, MOG, VSIR, SLAIN1, KIAA1755, RASSF2, MT-CO1, WNK1, HTRA1, GATM, NDRG1, TMEM63A, KCNJ10, APOE, HIPK2, PTGDS, BCAN, GALNT15, ATP1A2, PRR18, AQP1, ARRDC2, CLIP2,
APLNR, FXYD6, CAPN3, PBXIP1, CD74, GPIHBP1, GPR37L1, SCD, GJB1, HIP1R, LRRC8A, HLA-E, SORT1, CLU, RP11-74M13.5, NACAD, LHPP, LRP4, SLC44A1, PSAP, MTND6P15, SLC25A18, ADORA1, BCL6, MBP,
IGSF8, ARHGEF37, BSG, MAOB, TMBIM6, GLDN, MT-ATP6, PLSCR4, MT-ND4, RP11-697H9.5, MAP6D1, MAML2, RP3-403A15.1, FAAH, NIPAL3, ERAS, CYP2J2, SLC31A2, LMTK1, CBR1, PACS2, SEPTIN7, NRBP2, TMT1A, ACO2,
CYP27A1, SELENOW, PHLPP1, SNTA1, PLAAT3, ERMN, SEPTIN8, GJA1, CNDP1, OPALIN, AK4P3, HSPB8, ATP6AP1, BIN1, BCAS1, IPO13, SLC1A3, TNS2, MT-ND2, ARHGEF2, ALDH9A1, SMOX, SCARB2, RP11-671E7.1, TMEM94,
FOXO4, GJC2, TSPAN15, SLC5A11, ALDOC, TSPY17P, ENPP7, ITGB4, ACADVL, PPP1R14A, QDPR, RP11-684B2.3, CSF1R, SPOCK1, RUSF1, SGK1, TMEM144, ZBTB47, SLC41A1, ACSS1, NTSR2, CADM4, MARCHF1, TFE3, GRINA,
RAB31, MS4A14, MT-ND4L, SLC4A4, CST3, WBP2, SLCO2B1, DIP2B, ADCYAP1R1, EFNA1, MTCO3P45, GFAP, NEU4, CALCOCO1, TMBIM1, EPN2, DTNA, DASS-161H22.6, MIR9-1HG, CRYL1, ERMP1, MAN2A2, EFCAB14, NUMA1, PLEKHH1,
PMP2, TMEM175, PLP1, TUBB4A, ITPRID2, APBB1, TOM1L2, OR5D17P, RNF220, SNORC, THRA, C4A, CREBL2, DPP7, PRDX5, FOLH1, MFAP3L, SLC48A1, UBL3, GTF2IP4, GNG7, ADD1, MLLT6, RP11-126O22.3, C4B,
KCTD9P5, DDR1, GABBR1, LRP1, STAT2, USP54, PIP4K2A, GRM3, RAPGEF3, ATN1, SLC6A9, PICALM, CLPTM1, TIMP2, AC007325.2, PI16, ANKRD65, PXK, ZBTB4, RP11-80I15.1, PAQR8, BACE1, ALDH1L1, HID1, DKK3
